FAM13B (Homo sapiens): relations recorded in curated interaction databases

FAM13B interacts with AGTR1 (IntAct/BioGRID) [PMID 28298427]; AHCYL1 (IntAct/BioGRID) [PMID 32203420]; ATP5ME (IntAct/BioGRID) [PMID 32203420]; CDC42 (BioGRID) [PMID 32203420]; CHCHD3 (IntAct/BioGRID) [PMID 32203420]; ELAVL1 (BioGRID) [PMID 19322201]; FOXO1 (BioGRID) [PMID 35271311]; HAX1 (BioGRID) [PMID 32203420]; HIGD1A (IntAct/BioGRID) [PMID 32203420]; LINC00839 (BioGRID) [PMID 30631154]; PAM16 (IntAct/BioGRID) [PMID 32203420]; PPP2CA (IntAct/BioGRID) [PMID 32203420]; PPP2R1A (IntAct/BioGRID) [PMID 32203420]; QPCTL (IntAct/BioGRID) [PMID 32203420]; RAC1 (BioGRID) [PMID 32203420]; RIGI (BioGRID) [PMID 32513696]; RPN1 (BioGRID) [PMID 32203420]; SAMHD1 (BioGRID) [PMID 25423367]; SEC61B (IntAct/BioGRID) [PMID 32203420]; SSR4 (IntAct/BioGRID) [PMID 32203420]; UNK (BioGRID) [PMID 25737280]; WNK1 (IntAct) [PMID 20936779]; YWHAE (IntAct/BioGRID) [PMID 20936779]; YWHAG (IntAct/BioGRID) [PMID 20936779]; YWHAZ (BioGRID) [PMID 20936779].